GO term: central nervous system formation
Species: Bos taurus
Database: Gene Ontology annotations
Description: The process that gives rise to the central nervous system. This process pertains to the initial formation of a structure from unspecified parts. The central nervous system is the core nervous system that serves an integrating and coordinating function. In vertebrates it consists of the brain, spinal cord and spinal nerves. In those invertebrates with a central nervous system it typically consists of a brain, cerebral ganglia and a nerve cord.
Identifier: GO:0021556
Parent terms: is a anatomical structure formation involved in morphogenesis; part of central nervous system morphogenesis
Aspect: biological process
Evidence codes: IEA electronic annotation

Genes annotated directly (2):
- SPTBN1 (spectrin beta, non-erythrocytic 1): involved in, IEA
- TIGD5 (tigger transposable element derived 5): involved in, IEA
